Organism: Homo sapiens
Source: GTRD 20.06 (part 2 of 13)
Method: at least one ChIP-seq meta-cluster of the factor in the promoter, -1000 to +100 bp from the transcription start site

Bound genes, continued:
AC134772.1 AC135012.1 AC135012.2 AC135048.2 AC135048.3 AC135050.3 AC135050.4 AC135050.5 AC135166.1 AC135178.4 AC135178.6 AC135279.4 AC135371.1 AC135507.1 AC135782.2 AC135782.3 AC136285.2 AC136469.1 AC136475.2 AC136475.4 AC136475.5 AC136475.7 AC136475.8 AC136475.9 AC137579.1
AC137590.1 AC137590.2 AC137630.3 AC137834.2 AC137894.1 AC137936.1 AC138028.3 AC138028.4 AC138028.5 AC138028.6 AC138057.1 AC138123.1 AC138207.1 AC138207.4 AC138207.7 AC138230.1 AC138393.3 AC138466.1 AC138466.3 AC138512.1 AC138811.1 AC138904.3 AC138932.2 AC138932.5 AC138956.2
AC139149.1 AC139493.2 AC139530.1 AC139530.3 AC139795.2 AC139887.1 AC139887.3 AC139887.4 AC141002.1 AC142472.1 AC144450.1 AC144831.1 AC144833.1 AC144836.1 AC145124.1 AC145207.1 AC145207.2 AC145207.6 AC145207.7 AC145285.3 AC145285.6 AC145423.2 AC145423.3 AC147067.1 AC147067.2
AC147651.3 AC148476.1 AC148477.2 AC148477.4 AC211433.2 AC211476.2 AC231533.1 AC232271.1 AC233280.1 AC233309.1 AC233702.7 AC233702.9 AC233728.1 AC233976.1 AC233992.1 AC233992.3 AC234772.2 AC234778.2 AC234917.1 AC239799.1 AC239800.2 AC239803.1 AC239868.3 AC241644.3 AC242426.2
AC242426.3 AC242842.1 AC242988.1 AC243547.2 AC243571.2 AC243585.2 AC243773.1 AC243829.1 AC243829.2 AC243960.1 AC243960.3 AC243965.2 AC243967.3 AC244090.3 AC244100.2 AC244452.3 AC244453.1 AC244453.2 AC244517.11 AC244517.4 AC245014.1 AC245014.3 AC245041.2 AC245052.1 AC245060.2
AC245100.1 AC245128.3 AC245140.1 AC245140.2 AC245164.1 AC245427.1 AC245884.1 AC245884.8 AC245884.9 AC246785.3 AC246787.2 AC254562.2 AC254629.1 AC254633.1 ACAA1 ACAA2 ACAA2P1 ACACA ACACB ACAD10 ACAD11 ACAD8 ACAD9 ACADL ACADM
ACADS ACADSB ACADVL ACAN ACAP1 ACAP2 ACAP3 ACAT1 ACAT2 ACBD3 ACBD4 ACBD5 ACBD7 ACCS ACD ACE ACE2 ACE3P ACER1 ACER2 ACER3 ACHE ACIN1 ACKR1 ACKR2
ACKR3 ACKR4 ACKR5 ACLY ACNATP ACO1 ACO2 ACOT1 ACOT11 ACOT12 ACOT13 ACOT2 ACOT4 ACOT6 ACOT7 ACOT8 ACOT9 ACOX1 ACOX2 ACOX3 ACOXL ACOXL-AS1 ACP1 ACP2 ACP3
ACP4 ACP5 ACP6 ACP7 ACR ACRBP ACRV1 ACSBG1 ACSBG2 ACSF2 ACSF3 ACSL1 ACSL3 ACSL4 ACSL5 ACSL6 ACSL6-AS1 ACSM1 ACSM3 ACSM4 ACSM5 ACSS1 ACSS2 ACSS3 ACTA1
ACTA2 ACTA2-AS1 ACTB ACTBL2 ACTBP1 ACTBP12 ACTBP14 ACTC1 ACTE1P ACTG1 ACTG1P12 ACTG1P14 ACTG1P16 ACTG1P19 ACTG1P23 ACTG1P25 ACTG2 ACTL11P ACTL6A ACTL6B ACTL7A ACTL8 ACTL9 ACTMAP ACTN1
ACTN1-DT ACTN2 ACTN3 ACTN4 ACTN4P1 ACTR10 ACTR1A ACTR1B ACTR2 ACTR3 ACTR3-AS1 ACTR3B ACTR3C ACTR5 ACTR6 ACTR8 ACTRT1 ACTRT2 ACTRT3 ACVR1 ACVR1B ACVR1C ACVR2A ACVR2B ACVR2B-AS1
ACVRL1 ACY1 ACY3 ACYP1 ACYP2 AD000671.3 ADA ADA2 ADAD1 ADAD1P2 ADAD2 ADAD2-AS1 ADAM10 ADAM11 ADAM12 ADAM15 ADAM17 ADAM18 ADAM19 ADAM22 ADAM23 ADAM24P ADAM28 ADAM29 ADAM32
ADAM33 ADAM3A ADAM5 ADAM6 ADAM8 ADAM9 ADAMDEC1 ADAMTS1 ADAMTS10 ADAMTS12 ADAMTS13 ADAMTS14 ADAMTS15 ADAMTS16 ADAMTS16-DT ADAMTS17 ADAMTS18 ADAMTS19 ADAMTS2 ADAMTS20 ADAMTS3 ADAMTS4 ADAMTS5 ADAMTS6 ADAMTS7
ADAMTS7P1 ADAMTS7P3 ADAMTS7P4 ADAMTS8 ADAMTS9 ADAMTS9-AS1 ADAMTS9-AS2 ADAMTSL1 ADAMTSL2 ADAMTSL3 ADAMTSL4 ADAMTSL5 ADAP1 ADAP2 ADAR ADARB1 ADARB2 ADARB2-AS1 ADAT1 ADAT2 ADAT3 ADCK1 ADCK2 ADCK5 ADCY1
ADCY10 ADCY10P1 ADCY2 ADCY3 ADCY4 ADCY5 ADCY6 ADCY6-DT ADCY7 ADCY8 ADCY9 ADCYAP1 ADCYAP1R1 ADD1 ADD2 ADD3 ADD3-AS1 ADGB ADGB-DT ADGRA1 ADGRA2 ADGRA3 ADGRA3P1 ADGRB1 ADGRB2
ADGRB3 ADGRD1 ADGRD2 ADGRE1 ADGRE2 ADGRE3 ADGRE5 ADGRF1 ADGRF3 ADGRF4 ADGRF5 ADGRF5P1 ADGRG1 ADGRG2 ADGRG3 ADGRG4 ADGRG5 ADGRG6 ADGRG7 ADGRL1 ADGRL1-AS1 ADGRL2 ADGRL3 ADGRL4 ADGRV1
ADH1B ADH1C ADH4 ADH5 ADH5P5 ADH6 ADH7 ADHFE1 ADI1 ADI1P3 ADIG ADIPOQ ADIPOQ-AS1 ADIPOR1 ADIPOR2 ADIRF ADISSP ADK ADM ADM2 ADM5 ADNP ADNP-AS1 ADNP2 ADO
ADORA1 ADORA2A ADORA2A-AS1 ADORA2B ADORA3 ADPGK ADPGK-AS1 ADPRH ADPRHL1 ADPRM ADPRS ADRA1A ADRA1B ADRA1D ADRA2A ADRA2B ADRA2C ADRB1 ADRB3 ADRM1 ADSL ADSS1 ADSS2 ADTRP AEBP1
AEBP2 AEN AF001548.1 AF001548.2 AF038458.2 AF064860.1 AF064860.2 AF067845.1 AF067845.5 AF106564.1 AF111167.1 AF111169.2 AF121898.1 AF123462.1 AF124730.1 AF127577.1 AF127936.1 AF129075.2 AF129408.1 AF131216.4 AF186192.3 AF213884.3 AF233439.2 AF235103.1 AF241728.1
AF279873.4 AFAP1 AFAP1-AS1 AFAP1L1 AFAP1L2 AFDN AFF1 AFF2 AFF3 AFF4 AFF4-DT AFG1L AFG2A AFG2B AFG3L1P AFG3L2 AFM AFMID AFP AFTPH AGA AGAP1 AGAP1-IT1 AGAP1P2 AGAP2
AGAP2-AS1 AGAP3 AGAP5 AGBL1 AGBL2 AGBL3 AGBL4 AGBL4-AS1 AGBL5 AGBL5-AS1 AGER AGFG1 AGFG2 AGGF1 AGGF1P6 AGGF1P7 AGGF1P8 AGGF1P9 AGK AGK-DT AGL AGMAT AGMO AGO1 AGO2
AGO3 AGO4 AGPAT1 AGPAT2 AGPAT3 AGPAT4 AGPAT4-IT1 AGPAT5 AGPS AGPS-DT AGR2 AGR3 AGRN AGRP AGT AGTPBP1 AGTR1 AGTR2 AGTRAP AGXT AGXT2 AHCTF1 AHCY AHCYL1 AHCYL2
AHCYP2 AHCYP4 AHCYP7 AHDC1 AHI1 AHI1-DT AHNAK AHNAK2 AHR AHRR AHSA1 AHSA2P AHSG AICDA AIDA AIDAP2 AIF1 AIF1L AIFM1 AIFM2 AIFM3 AIG1 AIG1P1 AIM2 AIMP1
AIMP2 AIP AIPL1 AIRE AIRIM AJ003147.1 AJ003147.2 AJ009632.1 AJ009632.2 AJ011931.1 AJAP1 AJM1 AJUBA AK1 AK2 AK3 AK3P3 AK3P4 AK3P7 AK4 AK4P5 AK5 AK6 AK6P1 AK7
AK8 AK9 AKAIN1 AKAP1 AKAP1-DT AKAP10 AKAP11 AKAP12 AKAP13 AKAP17A AKAP19 AKAP2 AKAP3 AKAP4 AKAP5 AKAP6 AKAP7 AKAP8 AKAP8L AKAP8P1 AKAP9 AKIP1 AKIRIN1 AKIRIN1P1 AKIRIN2
AKNA AKNAD1 AKR1A1 AKR1B1 AKR1B10 AKR1B15 AKR1C1 AKR1C3 AKR1C6P AKR1D1 AKR1E2 AKR7A2 AKT1 AKT1S1 AKT2 AKT3 AKTIP AL008582.1 AL008626.1 AL008635.1 AL008638.1 AL008638.3 AL008638.6 AL008718.2 AL008719.1
AL008721.1 AL008721.2 AL008723.1 AL008729.2 AL008733.1 AL009181.1 AL020994.1 AL020994.3 AL020996.1 AL020997.2 AL021026.1 AL021578.1 AL021707.1 AL021707.3 AL021707.5 AL021707.7 AL021878.2 AL022157.1 AL022313.2 AL022313.3 AL022313.4 AL022315.1 AL022318.1 AL022322.1 AL022322.2
AL022323.2 AL022323.3 AL022324.3 AL022328.1 AL022328.3 AL022329.3 AL022341.2 AL022724.2 AL023653.1 AL023803.3 AL023806.1 AL023881.1 AL024474.2 AL024497.1 AL031008.1 AL031056.1 AL031118.1 AL031123.2 AL031274.1 AL031280.1 AL031428.1 AL031432.1 AL031432.3 AL031587.2 AL031587.4
AL031593.1 AL031600.2 AL031600.3 AL031651.2 AL031663.3 AL031665.2 AL031666.3 AL031668.1 AL031670.1 AL031674.1 AL031705.1 AL031710.2 AL031714.1 AL031716.1 AL031717.1 AL031733.2 AL031768.1 AL031775.2 AL031848.1 AL031848.2 AL031985.3 AL032821.1 AL033379.1 AL033381.1 AL033381.2
AL033384.1 AL033504.1 AL033528.2 AL033543.1 AL034349.1 AL034374.1 AL034376.2 AL034397.2 AL034428.1 AL034546.1 AL034548.1 AL034550.1 AL035045.1 AL035071.2 AL035404.2 AL035409.1 AL035415.1 AL035420.2 AL035420.3 AL035425.2 AL035425.3 AL035427.1 AL035461.2 AL035691.1 AL035701.1
AL049536.1 AL049539.1 AL049569.1 AL049594.1 AL049597.2 AL049612.1 AL049629.1 AL049646.1 AL049648.1 AL049651.2 AL049747.1 AL049748.1 AL049775.3 AL049780.1 AL049780.2 AL049794.2 AL049795.2 AL049796.1 AL049812.2 AL049829.2 AL049833.1 AL049833.2 AL049836.1 AL049840.3 AL049840.4
AL049840.5 AL049870.3 AL049874.3 AL050320.1 AL050327.1 AL050343.2 AL050343.3 AL050402.1 AL050403.2 AL050404.1 AL078587.1 AL078599.2 AL078612.1 AL078645.1 AL079307.2 AL080251.1 AL080276.2 AL096828.1 AL096828.2 AL096828.3 AL096869.3 AL109614.1 AL109659.1 AL109741.3 AL109811.4
AL109837.2 AL109914.1 AL109923.1 AL109945.1 AL109954.1 AL109954.2 AL109976.1 AL110292.1 AL110503.1 AL110504.1 AL117332.1 AL117335.1 AL117336.1 AL117348.1 AL117350.1 AL117378.2 AL117379.1 AL117382.2 AL118508.2 AL118522.1 AL118558.3 AL121578.3 AL121583.1 AL121612.1 AL121672.1
AL121672.3 AL121757.3 AL121760.1 AL121761.1 AL121772.3 AL121790.2 AL121820.2 AL121829.2 AL121845.4 AL121890.3 AL121890.5 AL121894.2 AL121906.1 AL121906.2 AL121910.1 AL121917.2 AL121928.1 AL121929.1 AL121944.1 AL121970.1 AL121985.1 AL121987.1 AL121988.1 AL121992.2 AL121999.1
AL122008.1 AL122010.1 AL122017.1 AL122023.1 AL122035.2 AL122125.1 AL132640.3 AL132642.1 AL132655.2 AL132655.3 AL132711.1 AL132712.1 AL132801.1 AL132822.1 AL132855.1 AL132857.1 AL132875.2 AL133163.2 AL133230.1 AL133232.1 AL133240.1 AL133243.2 AL133243.3 AL133255.1 AL133268.2
AL133279.3 AL133297.1 AL133299.1 AL133304.2 AL133304.3 AL133329.1 AL133330.1 AL133342.1 AL133343.1 AL133346.1 AL133372.2 AL133387.1 AL133387.2 AL133396.2 AL133406.3 AL133410.1 AL133419.1 AL133457.1 AL133467.2 AL133481.1 AL133492.1 AL133499.1 AL133520.1 AL133551.1 AL135746.1
AL135818.1 AL135818.2 AL135878.1 AL135905.1 AL135910.1 AL135924.2 AL135936.1 AL135937.1 AL135960.1 AL136099.1 AL136114.1 AL136115.1 AL136131.2 AL136131.3 AL136141.1 AL136146.2 AL136164.1 AL136172.1 AL136181.1 AL136295.2 AL136298.1 AL136301.1 AL136304.1 AL136307.1 AL136309.4
AL136360.2 AL136361.1 AL136368.1 AL136376.1 AL136526.1 AL136982.7 AL136985.2 AL137002.1 AL137009.1 AL137024.1 AL137026.1 AL137027.1 AL137060.3 AL137071.1 AL137078.1 AL137127.1 AL137224.1 AL137244.1 AL137246.2 AL137779.1 AL137784.2 AL137796.1 AL137798.1 AL137802.2 AL137804.1
AL137856.1 AL138686.1 AL138760.1 AL138762.1 AL138767.1 AL138767.2 AL138831.1 AL138831.2 AL138885.2 AL138895.1 AL138899.1 AL138900.2 AL138916.2 AL138918.1 AL138955.1 AL138957.1 AL138962.1 AL138963.4 AL138966.2 AL138995.1 AL139023.1 AL139035.1 AL139099.1 AL139099.2 AL139099.4
AL139118.1 AL139120.1 AL139130.1 AL139142.1 AL139161.1 AL139193.1 AL139230.1 AL139246.1 AL139246.4 AL139246.5 AL139254.1 AL139280.1 AL139286.2 AL139287.1 AL139288.1 AL139317.3 AL139349.1 AL139350.1 AL139383.1 AL139384.2 AL139393.2 AL139412.1 AL139420.2 AL139424.1 AL139807.1
AL139824.1 AL157392.3 AL157392.4 AL157400.5 AL157413.1 AL157414.1 AL157414.2 AL157700.1 AL157709.1 AL157762.1 AL157786.1 AL157813.1 AL157832.1 AL157832.2 AL157871.6 AL157888.1 AL157904.1 AL157937.1 AL157938.2 AL157944.1 AL158042.1 AL158055.1 AL158071.4 AL158147.1 AL158151.2
AL158151.3 AL158152.2 AL158196.1 AL158207.2 AL158211.2 AL158211.3 AL158801.3 AL158817.1 AL158825.2 AL158832.1 AL158835.2 AL158847.1 AL160004.1 AL160006.1 AL160262.1 AL160271.2 AL160286.3 AL160291.1 AL160313.1 AL160408.2 AL160408.3 AL160408.4 AL160411.1 AL161421.1 AL161638.1
AL161638.2 AL161640.1 AL161645.1 AL161668.1 AL161668.2 AL161669.3 AL161716.1 AL161729.1 AL161729.2 AL161729.3 AL161756.1 AL161757.2 AL161757.3 AL161757.5 AL161772.1 AL161785.3 AL161793.1 AL161891.1 AL161937.1 AL161938.1 AL162151.1 AL162171.1 AL162231.2 AL162253.1 AL162258.2
AL162274.1 AL162311.3 AL162384.1 AL162386.2 AL162391.1 AL162400.1 AL162408.1 AL162412.1 AL162424.1 AL162431.1 AL162464.1 AL162497.1 AL162591.2 AL162595.2 AL162713.1 AL162741.1 AL162742.1 AL163953.1 AL163974.1 AL352977.2 AL352984.1 AL353052.2 AL353150.1 AL353152.1 AL353581.1
AL353593.1 AL353604.1 AL353622.2 AL353651.1 AL353651.2 AL353658.2 AL353699.1 AL353708.1 AL353708.3 AL353732.1 AL353771.1 AL353801.1 AL353801.3 AL353803.2 AL353803.4 AL353803.5 AL353811.1 AL354694.1 AL354707.1 AL354726.1 AL354760.1 AL354810.1 AL354811.1 AL354813.1 AL354824.1
AL354836.1 AL354861.3 AL354892.1 AL354919.1 AL354919.2 AL354950.1 AL354956.1 AL354977.2 AL354979.1 AL354984.2 AL355001.2 AL355073.1 AL355073.2 AL355075.3 AL355075.4 AL355076.2 AL355095.1 AL355112.1 AL355140.1 AL355297.2 AL355297.3 AL355303.1 AL355306.2 AL355310.3 AL355472.2
AL355482.1 AL355483.1 AL355483.3 AL355490.2 AL355581.1 AL355607.1 AL355802.3 AL355803.1 AL355870.1 AL355994.3 AL356017.1 AL356019.1 AL356055.1 AL356130.1 AL356218.1 AL356277.2 AL356289.1 AL356309.2 AL356310.1 AL356364.1 AL356414.1 AL356441.1 AL356481.2 AL356488.2 AL356489.1
AL356652.1 AL356740.1 AL356859.1 AL356966.1 AL357033.1 AL357033.3 AL357054.4 AL357078.1 AL357127.1 AL357140.2 AL357314.1 AL357518.1 AL357552.2 AL357558.1 AL357568.2 AL357673.2 AL357793.1 AL357832.1 AL357833.1 AL358072.1 AL358115.1 AL358215.2 AL358332.1 AL358393.1 AL358472.3
AL358472.4 AL358473.1 AL358613.2 AL358779.1 AL358781.1 AL358790.1 AL358933.1 AL358972.1 AL359091.3 AL359094.2 AL359095.1 AL359182.1 AL359232.1 AL359237.1 AL359258.2 AL359317.1 AL359378.1 AL359397.1 AL359551.1 AL359636.1 AL359636.2 AL359649.1 AL359682.1 AL359710.1 AL359711.2
AL359752.1 AL359764.1 AL359851.1 AL359878.1 AL359881.2 AL359881.3 AL359915.1 AL359921.2 AL359962.2 AL359979.1 AL360012.1 AL360093.1 AL360157.1 AL360181.1 AL360181.2 AL360181.4 AL360182.2 AL360268.1 AL360270.3 AL360295.1 AL365181.1 AL365181.4 AL365184.1 AL365204.2 AL365205.3
AL365255.1 AL365273.1 AL365295.1 AL365318.1 AL365330.1 AL365356.1 AL365356.3 AL365356.4 AL365434.1 AL365436.2 AL390066.1 AL390195.1 AL390208.1 AL390243.1 AL390254.1 AL390294.1 AL390718.1 AL390719.2 AL390760.1 AL390778.1 AL390786.1 AL390816.1 AL390816.2 AL390835.1 AL390856.1
AL390860.1 AL390866.1 AL391069.1 AL391069.3 AL391095.3 AL391119.1 AL391261.4 AL391262.1 AL391335.1 AL391421.1 AL391422.3 AL391497.1 AL391704.1 AL391834.1 AL391834.2 AL391863.2 AL391869.1 AL391988.1 AL392046.1 AL392086.1 AL392089.1 AL392172.1 AL441943.1 AL442067.1 AL442067.2
AL442128.2 AL442638.1 AL445123.1 AL445183.1 AL445222.1 AL445228.1 AL445237.1 AL445248.1 AL445288.1 AL445307.1 AL445309.1 AL445471.2 AL445490.1 AL445531.1 AL445623.1 AL445645.1 AL445647.1 AL445685.1 AL449266.1 AL449423.1 AL450003.1 AL450263.1 AL450267.1 AL450306.1 AL450313.1
AL450322.1 AL450344.1 AL450344.3 AL450345.1 AL450426.1 AL450468.1 AL450468.2 AL450990.1 AL450992.1 AL451007.2 AL451042.1 AL451047.1 AL451048.1 AL451049.1 AL451067.1 AL451069.2 AL451070.1 AL451081.1 AL451085.1 AL451127.1 AL451137.2 AL451164.1 AL499627.1 AL499627.2 AL500522.1
AL512274.1 AL512288.1 AL512306.3 AL512347.1 AL512357.1 AL512366.1 AL512380.2 AL512408.1 AL512444.1 AL512488.1 AL512506.1 AL512598.1 AL512604.3 AL512625.2 AL512643.1 AL512649.2 AL512770.1 AL512791.1 AL513122.2 AL513165.1 AL513190.1 AL513211.1 AL513218.1 AL513304.1 AL513314.1
AL513314.2 AL513320.1 AL513321.2 AL513324.1 AL513327.1 AL513327.3 AL513412.1 AL513523.3 AL513523.4 AL513542.1 AL583722.1 AL583722.2 AL583722.3 AL583722.4 AL583810.1 AL583839.1 AL583852.1 AL583856.2 AL589684.1 AL589765.2 AL589765.4 AL589765.5 AL589765.6 AL589843.1 AL589923.1
AL589935.1 AL589990.1 AL590068.1 AL590235.1 AL590302.1 AL590438.1 AL590440.1 AL590483.2 AL590560.2 AL590609.3 AL590644.1 AL590648.2 AL590666.1 AL590666.3 AL590705.1 AL590714.1 AL590787.1 AL590822.1 AL590867.1 AL591167.1 AL591222.1 AL591441.2 AL591503.1 AL591623.1 AL591684.1
AL591686.1 AL591719.2 AL591845.1 AL591848.3 AL592071.1 AL592078.1 AL592114.3 AL592146.1 AL592164.1 AL592166.1 AL592211.1 AL592295.4 AL592301.1 AL592309.2 AL592430.1 AL592494.2 AL596087.3 AL596094.1 AL596223.2 AL596442.2 AL603832.1 AL606468.1 AL606491.1 AL606537.1 AL606760.2
AL606970.1 AL606970.2 AL611929.1 AL627171.1 AL627230.2 AL627230.4 AL645608.1 AL645608.2 AL645608.4 AL645608.5 AL645608.7 AL645608.8 AL645924.1 AL645939.4 AL645941.1 AL645941.3 AL662791.1 AL662797.1 AL662844.3 AL662844.4 AL663074.1 AL669970.1 AL669970.2 AL671710.1 AL672277.1
AL683807.2 AL683813.1 AL683887.1 AL691403.2 AL691420.1 AL691432.2 AL691459.1 AL691482.3 AL713866.1 AL713965.1 AL731533.1 AL731537.2 AL731555.1 AL731563.2 AL731571.1 AL731577.1 AL731577.2 AL732292.2 AL732314.4 AL732314.6 AL732437.1 AL772202.1 AL772337.2 AL807740.1 AL807752.2
AL807752.3 AL807761.3 AL844908.1 AL844908.2 AL928596.1 AL928654.2 AL929472.3 ALAD ALAS1 ALB ALCAM ALDH16A1 ALDH18A1 ALDH1A1 ALDH1A2 ALDH1A3 ALDH1A3-AS1 ALDH1B1 ALDH1L1 ALDH1L1-AS1 ALDH1L1-AS2 ALDH1L2 ALDH2 ALDH3A1 ALDH3A2
ALDH3B1 ALDH3B2 ALDH4A1 ALDH5A1 ALDH6A1 ALDH7A1 ALDH7A1P1 ALDH9A1 ALDOA ALDOB ALDOC ALG1 ALG10 ALG10B ALG11 ALG12 ALG13 ALG14 ALG1L10P ALG1L1P ALG1L2 ALG1L5P ALG1L9P ALG2 ALG3
ALG5 ALG6 ALG8 ALG9 ALK ALKAL1 ALKAL2 ALKBH1 ALKBH2 ALKBH3 ALKBH3-AS1 ALKBH4 ALKBH5 ALKBH6 ALKBH7 ALKBH8 ALLC ALMS1 ALOX12 ALOX12B ALOX12P2 ALOX15 ALOX15B ALOX15P2 ALOX5
ALOX5AP ALOXE3 ALPG ALPI ALPK1 ALPK2 ALPK2-AS1 ALPK3 ALPL ALPP ALS2 ALS2CL ALX1 ALX3 ALX4 ALYREF AMACR AMBP AMBRA1 AMD1 AMDHD1 AMDHD2 AMER1 AMER2 AMER3
AMFR AMH AMHR2 AMIGO1 AMIGO2 AMIGO3 AMMECR1 AMMECR1L AMN AMN1 AMN1-AS1 AMOT AMOTL1 AMOTL2 AMPD1 AMPD2 AMPD3 AMPH AMT AMTN AMY2B AMZ1 AMZ2 AMZ2P1 ANAPC1
ANAPC10 ANAPC11 ANAPC13 ANAPC15 ANAPC16 ANAPC2 ANAPC4 ANAPC5 ANAPC7 ANG ANGEL1 ANGEL2 ANGPT1 ANGPT2 ANGPT4 ANGPTL1 ANGPTL2 ANGPTL3 ANGPTL4 ANGPTL5 ANGPTL6 ANGPTL7 ANGPTL8 ANK1 ANK2
ANK2-AS1 ANK3 ANKAR ANKDD1A ANKDD1B ANKEF1 ANKFN1 ANKFY1 ANKH ANKHD1 ANKHD1-DT ANKHD1-EIF4EBP3 ANKIB1 ANKLE1 ANKLE2 ANKMY1 ANKMY2 ANKRA2 ANKRD1 ANKRD10 ANKRD11 ANKRD11-AS2 ANKRD11-AS3 ANKRD11-DT ANKRD12
ANKRD13A ANKRD13B ANKRD13C ANKRD13C-DT ANKRD13D ANKRD16 ANKRD17 ANKRD17-DT ANKRD18B ANKRD18EP ANKRD19P ANKRD2 ANKRD20A1 ANKRD20A11P ANKRD20A18P ANKRD20A3P ANKRD20A5P ANKRD20A8P ANKRD22 ANKRD23 ANKRD24 ANKRD26 ANKRD26P3 ANKRD26P4 ANKRD27
ANKRD28 ANKRD29 ANKRD30A ANKRD30B ANKRD31 ANKRD33 ANKRD33B ANKRD33BP1 ANKRD34A ANKRD34B ANKRD34C ANKRD34C-AS1 ANKRD35 ANKRD36 ANKRD36B ANKRD36BP2 ANKRD36C ANKRD37 ANKRD39 ANKRD40 ANKRD40CL ANKRD42 ANKRD42-DT ANKRD44 ANKRD45
ANKRD46 ANKRD49 ANKRD50 ANKRD52 ANKRD53 ANKRD54 ANKRD55 ANKRD55-AS1 ANKRD6 ANKRD60 ANKRD62 ANKRD62P1 ANKRD63 ANKRD65 ANKRD66 ANKRD7 ANKRD9 ANKS1A ANKS1B ANKS3 ANKS4B ANKS6 ANKUB1 ANKZF1 ANLN
ANO1 ANO10 ANO2 ANO3 ANO4 ANO6 ANO7 ANO8 ANO9 ANOS1 ANP32A ANP32B ANP32E ANPEP ANTKMT ANTXR1 ANTXR2 ANTXRL ANXA1 ANXA11 ANXA13 ANXA2 ANXA2R ANXA2R-AS1 ANXA3
ANXA4 ANXA5 ANXA6 ANXA7 ANXA8 ANXA8L1 ANXA9 AOAH AOC1 AOC2 AOC3 AOC4P AOPEP AOX1 AOX2P AP000146.1 AP000233.2 AP000235.1 AP000240.1 AP000254.2 AP000255.1 AP000282.1 AP000302.1 AP000317.1 AP000345.2
AP000347.2 AP000350.5 AP000350.6 AP000355.1 AP000424.2 AP000426.1 AP000431.2 AP000432.1 AP000477.1 AP000547.3 AP000553.2 AP000640.1 AP000692.2 AP000697.1 AP000721.2 AP000757.2 AP000763.4 AP000769.2 AP000777.1 AP000777.2 AP000781.1 AP000785.1 AP000786.1 AP000808.1 AP000821.1
AP000842.1 AP000864.1 AP000879.2 AP000892.1 AP000894.3 AP000894.4 AP000911.1 AP000915.1 AP000915.2 AP000936.1 AP000941.1 AP000943.1 AP000944.1 AP000959.1 AP000997.2 AP001005.3 AP001007.2 AP001021.3 AP001029.1 AP001046.1 AP001056.1 AP001062.1 AP001062.2 AP001062.3 AP001063.1
AP001065.2 AP001094.1 AP001094.2 AP001099.1 AP001107.2 AP001107.3 AP001107.4 AP001107.5 AP001120.1 AP001157.1 AP001160.2 AP001160.3 AP001172.2 AP001178.1 AP001178.2 AP001180.2 AP001180.4 AP001189.3 AP001189.4 AP001189.5 AP001198.2 AP001208.1 AP001266.1 AP001266.2 AP001267.1
AP001267.2 AP001267.4 AP001269.4 AP001330.1 AP001330.4 AP001363.1 AP001363.2 AP001412.1 AP001432.1 AP001434.1 AP001437.1 AP001453.1 AP001469.1 AP001469.3 AP001476.1 AP001476.2 AP001476.3 AP001496.2 AP001505.1 AP001596.1 AP001604.1 AP001619.1 AP001619.2 AP001625.1 AP001625.2
AP001626.1 AP001628.1 AP001628.2 AP001775.2 AP001893.1 AP001922.2 AP001922.3 AP001922.6 AP001970.1 AP001972.2 AP001972.4 AP002340.1 AP002358.1 AP002433.1 AP002478.2 AP002505.1 AP002518.2 AP002761.2 AP002761.4 AP002770.1 AP002807.1 AP002812.2 AP002815.1 AP002840.1 AP002856.2
AP002856.3 AP002893.1 AP003027.1 AP003031.1 AP003049.2 AP003059.2 AP003064.1 AP003064.2 AP003068.1 AP003068.3 AP003071.1 AP003071.3 AP003071.4 AP003086.1 AP003096.1 AP003100.1 AP003119.1 AP003119.3 AP003123.1 AP003128.1 AP003174.1 AP003306.2 AP003351.1 AP003354.2 AP003355.2
AP003385.3 AP003392.4 AP003396.3 AP003419.2 AP003419.3 AP003472.2 AP003476.1 AP003501.1 AP003550.1 AP003555.1 AP003555.2 AP003559.1 AP003680.1 AP003715.1 AP003717.1 AP003718.1 AP003774.1 AP003900.1 AP003969.1 AP004609.1 AP004609.3 AP005120.1 AP005131.1 AP005131.2 AP005131.3
AP005131.7 AP005137.2 AP005202.1 AP005210.1 AP005262.2 AP005264.1 AP005264.3 AP005264.4 AP005271.1 AP005273.1 AP005329.3 AP005432.1 AP005436.2 AP005482.2 AP005482.3 AP006219.1 AP006259.1 AP006287.2 AP006295.1 AP006333.1 AP006333.2 AP006621.1 AP006621.4 AP006623.1 AP006748.1
AP1AR AP1B1 AP1B1P2 AP1G1 AP1G2 AP1G2-AS1 AP1M1 AP1M2 AP1M2P1 AP1S1 AP1S2 AP1S3 AP2A1 AP2A2 AP2B1 AP2M1 AP2S1 AP3B1 AP3B2 AP3D1 AP3M1 AP3M2 AP3S1 AP3S2 AP4B1
AP4E1 AP4M1 AP4S1 AP5B1 AP5M1 AP5S1 AP5Z1 APAF1 APBA1 APBA2 APBA3 APBB1 APBB1IP APBB2 APBB3 APC APC2 APCDD1 APCDD1L APCDD1L-DT APEH APELA APEX1 APEX2 APH1A
APH1B API5 APIP APLF APLN APLP1 APLP2 APMAP APOA1 APOA2 APOA5 APOB APOBEC1 APOBEC2 APOBEC3A APOBEC3AP1 APOBEC3B APOBEC3C APOBEC3D APOBEC3F APOBEC3G APOBEC3H APOBEC4 APOBR APOC1
APOC2 APOC3 APOC4 APOD APOE APOH APOL1 APOL2 APOL3 APOL4 APOL6 APOLD1 APOLTP APOM APOO APOOL APOOP2 APP APP-DT APPBP2 APPL1 APPL2 APRT APTR APTX
AQP1 AQP10 AQP11 AQP3 AQP4 AQP4-AS1 AQP5 AQP5-AS1 AQP6 AQP7 AQP8 AQR AR ARAF ARAP1 ARAP1-AS2 ARAP2 ARAP2-AS1 ARAP3 ARB2A ARC ARCN1 AREG AREL1 ARF1
ARF3 ARF4 ARF5 ARF6 ARFGAP1 ARFGAP2 ARFGAP3 ARFGEF1 ARFGEF1-DT ARFGEF2 ARFGEF3 ARFIP1 ARFIP2 ARFRP1 ARG2 ARGLU1 ARHGAP1 ARHGAP10 ARHGAP11A ARHGAP11B-DT ARHGAP12 ARHGAP15 ARHGAP17 ARHGAP18 ARHGAP19
ARHGAP19-SLIT1 ARHGAP20 ARHGAP21 ARHGAP22 ARHGAP23 ARHGAP24 ARHGAP25 ARHGAP26 ARHGAP26-AS1 ARHGAP27 ARHGAP27P1-BPTFP1-KPNA2P3 ARHGAP28 ARHGAP29 ARHGAP29-AS1 ARHGAP30 ARHGAP31 ARHGAP31-AS1 ARHGAP32 ARHGAP33 ARHGAP35 ARHGAP36 ARHGAP39 ARHGAP4 ARHGAP40 ARHGAP42
ARHGAP42-AS1 ARHGAP44 ARHGAP44-AS1 ARHGAP45 ARHGAP5 ARHGAP6 ARHGAP8 ARHGAP9 ARHGDIA ARHGDIB ARHGDIG ARHGEF1 ARHGEF10 ARHGEF10L ARHGEF11 ARHGEF12 ARHGEF15 ARHGEF16 ARHGEF17 ARHGEF17-AS1 ARHGEF18 ARHGEF19 ARHGEF2 ARHGEF2-AS1 ARHGEF2-AS2
ARHGEF25 ARHGEF26 ARHGEF26-AS1 ARHGEF28 ARHGEF3 ARHGEF33 ARHGEF35 ARHGEF37 ARHGEF38 ARHGEF39 ARHGEF4 ARHGEF4-AS1 ARHGEF40 ARHGEF6 ARHGEF7 ARHGEF7-AS2 ARHGEF9 ARID1A ARID1B ARID2 ARID3A ARID3B ARID3C ARID4A ARID4B
ARID5A ARID5B ARIH1 ARIH2 ARIH2OS ARK2C ARK2N ARL1 ARL10 ARL11 ARL13B ARL14 ARL14EP ARL14EPL ARL14EPP1 ARL15 ARL16 ARL17A ARL17B ARL2 ARL2-SNX15 ARL2BP ARL2BPP10 ARL3 ARL4A
ARL4C ARL4D ARL5A ARL5AP3 ARL5B ARL5C ARL6 ARL6IP1 ARL6IP4 ARL6IP5 ARL6IP6 ARL8A ARL8B ARL8BP1 ARLN ARLNC1 ARMC1 ARMC10 ARMC12 ARMC2 ARMC3 ARMC5 ARMC6 ARMC7 ARMC8
ARMC9 ARMCX1 ARMCX2 ARMCX3 ARMCX4 ARMCX5 ARMCX5-GPRASP2 ARMCX6 ARMH1 ARMH3 ARMH4 ARNT ARNT2 ARNT2-DT ARPC1A ARPC1B ARPC1BP1 ARPC2 ARPC3 ARPC4 ARPC4-TTLL3 ARPC5 ARPC5L ARPIN ARPIN-AP3S2
ARPP19 ARPP21 ARRB1 ARRB2 ARRDC1 ARRDC1-AS1 ARRDC2 ARRDC3 ARRDC3-AS1 ARRDC4 ARSA ARSB ARSD ARSG ARSI ARSJ ARSK ARSL ART3 ART4 ART5 ARTN ARV1 ARVCF ARX
AS3MT ASAH1 ASAH2B ASAP1 ASAP2 ASAP3 ASB1 ASB10 ASB13 ASB15 ASB15-AS1 ASB16 ASB16-AS1 ASB18 ASB2 ASB4 ASB5 ASB6 ASB7 ASB8 ASB9 ASCC1 ASCC2 ASCC3 ASCL1
ASCL2 ASCL3 ASCL5 ASF1A ASF1B ASGR1 ASGR2 ASH1L ASH1L-AS1 ASH2L ASIC1 ASIC2 ASIC3 ASIC4 ASIP ASL ASNS ASNSD1 ASNSP1 ASPA ASPDH ASPG ASPH ASPHD1 ASPHD2
ASPM ASPN ASPNAT ASPSCR1 ASRGL1 ASS1 ASS1P12 ASS1P2 ASS1P7 ASTE1 ASTILCS ASTL ASTN1 ASTN2 ASXL1 ASXL2 ASXL3 ASZ1 ATAD1 ATAD2 ATAD2B ATAD3A ATAD3B ATAD3C ATAD5
ATAT1 ATCAY ATE1 ATF1 ATF2 ATF3 ATF4 ATF5 ATF6 ATF6-DT ATF6B ATF7 ATF7-NPFF ATF7IP ATF7IP2 ATG10 ATG101 ATG12 ATG13 ATG14 ATG16L1 ATG16L2 ATG2A ATG2B ATG3
ATG4A ATG4B ATG4C ATG4D ATG5 ATG7 ATG9A ATG9B ATIC ATL1 ATL2 ATL3 ATM ATMIN ATMINP1 ATN1 ATOH1 ATOH7 ATOH8 ATOSA ATOSB ATOX1 ATP10A ATP10B ATP10D
ATP11A ATP11A-AS1 ATP11B ATP11C ATP12A ATP13A1 ATP13A2 ATP13A3 ATP13A4 ATP1A1 ATP1A1-AS1 ATP1A2 ATP1A3 ATP1A4 ATP1B1 ATP1B2 ATP1B3 ATP23 ATP2A1 ATP2A1-AS1 ATP2A2 ATP2A3 ATP2B1 ATP2B1-AS1 ATP2B2
ATP2B2-IT1 ATP2B3 ATP2B4 ATP2C1 ATP2C2 ATP4A ATP4B ATP5F1A ATP5F1AP3 ATP5F1AP4 ATP5F1B ATP5F1C ATP5F1CP1 ATP5F1D ATP5F1E ATP5IF1 ATP5MC1 ATP5MC2 ATP5MC3 ATP5ME ATP5MF ATP5MF-PTCD1 ATP5MFP1 ATP5MFP2 ATP5MG
ATP5MGP3 ATP5MGP7 ATP5MJ ATP5MK ATP5PB ATP5PBP2 ATP5PD ATP5PDP1 ATP5PDP2 ATP5PF ATP5PFP4 ATP5PO ATP6AP1 ATP6AP1-DT ATP6AP2 ATP6V0A1 ATP6V0A2 ATP6V0A4 ATP6V0B ATP6V0C ATP6V0CP3 ATP6V0D1 ATP6V0D1-DT ATP6V0E1 ATP6V0E1P4
ATP6V0E2 ATP6V0E2-AS1 ATP6V1A ATP6V1B1 ATP6V1B1-AS1 ATP6V1B2 ATP6V1C1 ATP6V1C2 ATP6V1D ATP6V1E1 ATP6V1E2 ATP6V1F ATP6V1FP1 ATP6V1FP2 ATP6V1G1 ATP6V1G1P2 ATP6V1G1P4 ATP6V1G1P5 ATP6V1G2 ATP6V1G2-DDX39B ATP6V1H ATP7A ATP7B ATP7BP1 ATP8A1
ATP8A2 ATP8B1 ATP8B1-AS1 ATP8B2 ATP8B3 ATP8B4 ATP8B4-AS1 ATP9A ATP9B ATPAF1 ATPAF2 ATPSCKMT ATR ATRAID ATRN ATRNL1 ATRX ATXN1 ATXN10 ATXN1L ATXN2 ATXN2-AS ATXN2L ATXN3 ATXN7
ATXN7L1 ATXN7L2 ATXN7L3 ATXN7L3-AS1 ATXN7L3B ATXN8OS AUH AUNIP AUP1 AURKA AURKAIP1 AURKB AURKBP1 AURKC AUTS2 AVEN AVIL AVL9 AVP AVPI1 AVPR1A AVPR1B AVPR1B-DT AVPR2 AWAT1
AWAT2 AXDND1 AXIN1 AXIN2 AXL AZGP1 AZGP1P1 AZGP1P2 AZI2 AZIN1 AZIN2 AZU1 B2M B3GALNT1 B3GALNT2 B3GALT1-AS1 B3GALT2 B3GALT4 B3GALT5 B3GALT5-AS1 B3GALT6 B3GALT9 B3GAT1 B3GAT1-DT B3GAT2
B3GAT3 B3GLCT B3GNT2 B3GNT3 B3GNT4 B3GNT5 B3GNT6 B3GNT7 B3GNT8 B3GNT9 B4GALNT1 B4GALNT2 B4GALNT2P1 B4GALNT3 B4GALNT4 B4GALT1 B4GALT1-AS1 B4GALT2 B4GALT3 B4GALT4 B4GALT5 B4GALT6 B4GALT7 B4GAT1 B4GAT1-DT
B9D1 B9D2 BAALC BAAT BABAM1 BABAM2 BABAM2-AS2 BACC1 BACE1 BACE1-AS BACE2 BACH1-IT3 BACH2 BAD BAG1 BAG2 BAG3 BAG4 BAG5 BAG6 BAHCC1 BAHD1 BAIAP2 BAIAP2-DT BAIAP2L1
BAIAP2L2 BAIAP3 BAK1 BALR6 BAMBI BANCR BANF1 BANK1 BANP BAP1 BARD1 BARHL1 BARHL2 BARX1 BARX1-DT BARX2 BASP1 BASP1-AS1 BATF BATF2 BATF3 BAX BAZ1A BAZ1A-AS1 BAZ1B
BAZ2A BAZ2B BAZ2B-AS1 BBC3 BBIP1 BBIP1P1 BBLN BBOF1 BBOX1 BBOX1-AS1 BBS1 BBS10 BBS12 BBS2 BBS4 BBS7 BBS7-DT BBS9 BBX BCAM BCAN BCAN-AS2 BCAP29 BCAP31 BCAR1
BCAR3 BCAS1 BCAS2 BCAS3 BCAS4 BCAT1 BCAT2 BCCIP BCDIN3D BCDIN3D-AS1 BCHE BCKDHA BCKDHB BCKDK BCL10 BCL11A BCL11B BCL2 BCL2A1 BCL2L1 BCL2L1-AS1 BCL2L10 BCL2L11 BCL2L12 BCL2L13
BCL2L14 BCL2L2 BCL2L2-PABPN1 BCL3 BCL6 BCL6B BCL7A BCL7B BCL7C BCL9 BCL9L BCLAF1 BCO1 BCO2 BCOR BCORL1 BCR BCRP2 BCRP3 BCRP8 BCS1L BCYRN1 BDH1 BDH2 BDKRB1
BDKRB2 BDNF BDNF-AS BDP1 BEAN1 BEAN1-AS1 BECN1 BECN2 BEGAIN BEND3 BEND3P2 BEND4 BEND5 BEND6 BEND7 BEST1 BEST2 BEST3 BEST4 BET1 BET1L BEX2 BEX3 BEX4 BEX5
BFAR BFSP1 BFSP2 BFSP2-AS1 BGLAP BGN BHLHA15 BHLHA9 BHLHE22 BHLHE22-AS1 BHLHE23 BHLHE40 BHLHE40-AS1 BHLHE41 BHMT BHMT2 BICC1 BICD1 BICD1-AS1 BICD1P1 BICD2 BICDL1 BICDL2 BICRA BICRA-AS2
BICRAL BID BIK BIN1 BIN2 BIN3 BIRC2 BIRC3 BIRC5 BIRC6 BIRC7 BISPR BIVM BKGD BLACAT1 BLACE BLCAP BLK BLM BLMH BLNK BLOC1S1 BLOC1S2 BLOC1S3 BLOC1S4
BLOC1S5 BLOC1S5-TXNDC5 BLOC1S6 BLTP1 BLTP2 BLTP3A BLTP3B BLTP3B-DT BLVRA BLVRB BLZF1 BMAL1 BMAL2 BMAL2-AS1 BMERB1 BMF BMI1 BMP1 BMP2 BMP2K BMP2K-DT BMP3 BMP4 BMP6 BMP7
BMP8A BMP8B BMPER BMPR1A BMPR1AP1 BMPR1B BMPR2 BMS1 BMS1P1 BMS1P4 BMS1P4-AGAP5 BMX BNC1 BNC2 BNC2-AS1 BNIP1 BNIP2 BNIP3 BNIP3L BNIP3P1 BNIP3P11 BNIP3P18 BNIP3P25 BNIP3P29 BNIP3P31
BNIP3P34 BNIP3P39 BNIP3P42 BNIP3P44 BNIP3P8 BNIP5 BNIPL BOC BOD1 BOD1L1 BOK BOLA1 BOLA2B BOLA2P3 BOLA3 BOLA3-DT BOLL BOP1 BORA BORCS5 BORCS6 BORCS7 BORCS8 BPGM BPHL
BPI BPIFA4P BPIFB1 BPIFB2 BPIFB3 BPIFB4 BPIFB5P BPIFC BPNT1 BPNT2 BPTF BRAF BRAP BRAT1 BRCA1 BRCA2 BRCC3 BRD1 BRD10 BRD2 BRD3 BRD3OS BRD4 BRD7 BRD7P2

Factor: MYC (MYC proto-oncogene, bHLH transcription factor)
